GO term: protoporphyrin ferrochelatase activity
Species: Dictyostelium discoideum
Database: Gene Ontology annotations
Description: Catalysis of the reaction: heme B (protoheme) + H+ = Fe(2+) + protoporphyrin IX.
Identifier: GO:0004325
Synonyms: ferro-protoporphyrin chelatase activity; protoheme ferro-lyase (protoporphyrin-forming); protoheme ferro-lyase activity; protoheme ferrolyase activity
Parent terms: is a lyase activity
Aspect: molecular function
Evidence codes: IBA biological aspect of ancestor; IEA electronic annotation; ISS sequence or structural similarity

Genes annotated directly (1):
- hemH (hypothetical protein): enables, IEA; ISS; IBA
